# Glycogen Synthetase Deficiency

Organism: Homo sapiens
Source: PathWhiz, Enrichment Map gene sets

Genes (16):
- AGL (amylo-alpha-1,6-glucosidase and 4-alpha-glucanotransferase)
- AMY1C (amylase alpha 1C)
- GBE1 (1,4-alpha-glucan branching enzyme 1)
- GCK (glucokinase)
- GPI (glucose-6-phosphate isomerase)
- GUSB (glucuronidase beta)
- GYS2 (glycogen synthase 2)
- HK2 (hexokinase 2)
- MGAM (maltase-glucoamylase)
- PGM1 (phosphoglucomutase 1)
- PGM2L1 (phosphoglucomutase 2 like 1)
- PYGL (glycogen phosphorylase L)
- SI (sucrase-isomaltase)
- UGDH (UDP-glucose 6-dehydrogenase)
- UGP2 (UDP-glucose pyrophosphorylase 2)
- UGT2B11 (UDP glucuronosyltransferase family 2 member B11)

Identifier: PW000528
